GTEx eQTL 2025
Organism: Homo sapiens
Source: Harmonizome
Significance values for all gene-SNP pairs testing likelihood that SNP affects gene expression

SERPINB9 (chr6_2902373_C_G_b38; SNP on Chromosome 6 (Genotype Tissue Expression, rs3799228))
SH3RF3 (chr2_109199249_C_T_b38; SNP on Chromosome 2 (Genotype Tissue Expression, rs11123729))
AMPH (chr7_38488577_C_T_b38; SNP on Chromosome 7 (Genotype Tissue Expression, rs12154302))
TMEM184A (chr7_1560778_G_C_b38; SNP on Chromosome 7 (Genotype Tissue Expression, rs55861403))
CEP104 (chr1_3852155_T_C_b38; SNP on Chromosome 1 (Genotype Tissue Expression, rs1539647))
EXOC3 (chr5_442944_G_T_b38; SNP on Chromosome 5 (Genotype Tissue Expression, rs77101200))
GNA12 (chr7_2824952_G_T_b38; SNP on Chromosome 7 (Genotype Tissue Expression, rs1636264))
SLC30A3 (chr2_27203985_C_T_b38; SNP on Chromosome 2 (Genotype Tissue Expression, rs75059483))
TGFA (chr2_70476349_C_G_b38; SNP on Chromosome 2 (Genotype Tissue Expression, rs11678075))
HAP1 (chr17_41728331_G_A_b38; SNP on Chromosome 17 (Genotype Tissue Expression, rs4796693))
TMEM230 (chr20_5100403_T_C_b38; SNP on Chromosome 20 (Genotype Tissue Expression, rs2715))
WDR6 (chr3_49060149_C_T_b38; SNP on Chromosome 3 (Genotype Tissue Expression, rs12491743))
PRKCA (chr17_66315565_C_T_b38; SNP on Chromosome 17 (Genotype Tissue Expression, rs11658550))
FGF11, TMEM102 (chr17_7440944_C_T_b38; SNP on Chromosome 17 (Genotype Tissue Expression, rs9906416))
BDH2 (chr4_103102410_C_T_b38; SNP on Chromosome 4 (Genotype Tissue Expression, rs2711897))
DPP10 (chr2_114925527_C_T_b38; SNP on Chromosome 2 (Genotype Tissue Expression, rs11123259))
ALKAL2, SH3YL1 (chr2_259774_T_A_b38; SNP on Chromosome 2 (Genotype Tissue Expression, rs10865544))
IFT74, LRRC19 (chr9_27000342_C_T_b38; SNP on Chromosome 9 (Genotype Tissue Expression, rs10967652))
UGT2B15 (chr4_68496972_A_G_b38; SNP on Chromosome 4 (Genotype Tissue Expression, rs2278919))
LAMC1 (chr1_183018917_C_T_b38; SNP on Chromosome 1 (Genotype Tissue Expression, rs11588675))
LONP1 (chr19_5669271_C_T_b38; SNP on Chromosome 19 (Genotype Tissue Expression, rs11670735))
MTRF1L (chr6_152995640_C_A_b38; SNP on Chromosome 6 (Genotype Tissue Expression, rs9322407))
ADAM22 (chr7_88099652_A_C_b38; SNP on Chromosome 7 (Genotype Tissue Expression, rs4727152))
SH3BP2 (chr4_2813089_A_C_b38; SNP on Chromosome 4 (Genotype Tissue Expression, rs450080))
CCDC163 (chr1_45489384_C_T_b38; SNP on Chromosome 1 (Genotype Tissue Expression, rs4660862))
SLAIN2 (chr4_48332154_C_G_b38; SNP on Chromosome 4 (Genotype Tissue Expression, rs57233179))
LPCAT3 (chr12_7003757_T_C_b38; SNP on Chromosome 12 (Genotype Tissue Expression, rs3867477))
UNC5D (chr8_35306567_G_A_b38; SNP on Chromosome 8 (Genotype Tissue Expression, rs1830397))
PENK (chr8_56472028_G_GGGC_b38; SNP on Chromosome 8 (Genotype Tissue Expression, rs143781481))
VWDE (chr7_12383095_T_C_b38; SNP on Chromosome 7 (Genotype Tissue Expression, rs12699367))
